microRNA set: oxidoreductase activity, acting on a sulfur group of donors (GO:0016667)
Species: Mus musculus
Database: miEAA, GO Annotations indirect mature

microRNAs (7):
- mmu-miR-1195
- mmu-miR-128-3p
- mmu-miR-24-3p
- mmu-miR-3089-5p
- mmu-miR-466i-3p
- mmu-miR-665-3p
- mmu-miR-804
